Nitrosococcus oceani ATCC 19707: curated Gene Ontology annotations
Source: UniProt-GOA
Evidence codes: EXP inferred from experiment

homoserine O-succinyltransferase activity (molecular function, GO:0008899)
- metAS (Homoserine O-succinyltransferase): enables, EXP PMID:28581482
